GO term: telomere maintenance via semi-conservative replication
Species: Sus scrofa
Database: Gene Ontology annotations
Description: The process in which telomeric DNA is synthesized semi-conservatively by the conventional replication machinery and telomeric accessory factors as part of cell cycle DNA replication.
Identifier: GO:0032201
Parent terms: is a telomere maintenance; is a cell cycle process; part of nuclear DNA replication
Child terms with annotated genes: mitotic telomere maintenance via semi-conservative replication (2)
Aspect: biological process
Evidence codes: IEA electronic annotation

Genes annotated directly (1):
- UPF1 (UPF1 RNA helicase and ATPase): involved in, IEA

Further genes annotated to more specific terms (2):
- DNA2 (DNA replication helicase/nuclease 2)
- RTEL1 (regulator of telomere elongation helicase 1)
